skin
Homo sapiens, Harmonizome dataset Phosphosite Textmining Biological Term Annotations

The integument of an animal (as a fur-bearing mammal or a bird) separated from the body usually with its hair or feathers. (BRENDA Tissue and Enzyme Source Ontology, BTO_0001253)

Set type: biological term
Association: protein-biological term associations by occurrence of biological term in abstracts of publications describing phosphosite on protein
Measurement: association by text-mining

Genes (98):
- ABL1 (ABL proto-oncogene 1, non-receptor tyrosine kinase)
- AKT1 (AKT serine/threonine kinase 1)
- ATF2 (activating transcription factor 2)
- ATM (ATM serine/threonine kinase)
- BAD (BCL2 associated agonist of cell death)
- BRCA1 (BRCA1 DNA repair associated)
- CAMK2A (calcium/calmodulin dependent protein kinase II alpha)
- CCNB1 (cyclin B1)
- CD22 (CD22 molecule)
- CD34 (CD34 molecule)
- CDC6 (cell division cycle 6)
- CDK1 (cyclin dependent kinase 1)
- CDKN1B (cyclin dependent kinase inhibitor 1B)
- CEBPB (CCAAT enhancer binding protein beta)
- CHEK1 (checkpoint kinase 1)
- CHEK2 (checkpoint kinase 2)
- COL17A1 (collagen type XVII alpha 1 chain)
- CREB1 (cAMP responsive element binding protein 1)
- CTNNB1 (catenin beta 1)
- DCLRE1C (DNA cross-link repair 1C)
- E2F1 (E2F transcription factor 1)
- EGFR (epidermal growth factor receptor)
- EIF2AK2 (eukaryotic translation initiation factor 2 alpha kinase 2)
- EIF2S1 (eukaryotic translation initiation factor 2 subunit alpha)
- EIF4E (eukaryotic translation initiation factor 4E)
- EIF4EBP1 (eukaryotic translation initiation factor 4E binding protein 1)
- ESR1 (estrogen receptor 1)
- ETS2 (ETS proto-oncogene 2, transcription factor)
- FLI1 (Fli-1 proto-oncogene, ETS transcription factor)
- FOS (Fos proto-oncogene, AP-1 transcription factor subunit)
- FOXO4 (forkhead box O4)
- FYN (FYN proto-oncogene, Src family tyrosine kinase)
- GJA1 (gap junction protein alpha 1)
- GSK3A (glycogen synthase kinase 3 alpha)
- GSK3B (glycogen synthase kinase 3 beta)
- H2AX (H2A.X variant histone)
- H2BC3 (H2B clustered histone 3)
- H3-3B (H3.3 histone B)
- H3C1 (H3 clustered histone 1)
- IRAK1 (interleukin 1 receptor associated kinase 1)
- IRS1 (insulin receptor substrate 1)
- ITGB4 (integrin subunit beta 4)
- JUN (Jun proto-oncogene, AP-1 transcription factor subunit)
- KRT17 (keratin 17)
- KRT20 (keratin 20)
- LDLRAP1 (low density lipoprotein receptor adaptor protein 1)
- LIPE (lipase E, hormone sensitive type)
- MACF1 (microtubule actin crosslinking factor 1)
- MAPK1 (mitogen-activated protein kinase 1)
- MAPK14 (mitogen-activated protein kinase 14)
- MAPK3 (mitogen-activated protein kinase 3)
- MAPK8 (mitogen-activated protein kinase 8)
- MAPKAPK5 (MAPK activated protein kinase 5)
- MARCKS (myristoylated alanine rich protein kinase C substrate)
- MC1R (melanocortin 1 receptor)
- MITF (melanocyte inducing transcription factor)
- MTOR (mechanistic target of rapamycin kinase)
- MYC (MYC proto-oncogene, bHLH transcription factor)
- MYL12B (myosin light chain 12B)
- NFKBIA (NFKB inhibitor alpha)
- NPM1 (nucleophosmin 1)
- NUMA1 (nuclear mitotic apparatus protein 1)
- PAK1 (p21 (RAC1) activated kinase 1)
- PAK2 (p21 (RAC1) activated kinase 2)
- PBK (PDZ binding kinase)
- PDPK1 (3-phosphoinositide dependent protein kinase 1)
- PEA15 (proliferation and apoptosis adaptor protein 15)
- PIAS1 (protein inhibitor of activated STAT 1)
- PLEC (plectin)
- PPARGC1A (PPARG coactivator 1 alpha)
- PRDX1 (peroxiredoxin 1)
- PRKAA1 (protein kinase AMP-activated catalytic subunit alpha 1)
- PRKCA (protein kinase C alpha)
- PRKCB (protein kinase C beta)
- PRKCD (protein kinase C delta)
- PRKCE (protein kinase C epsilon)
- PRKCZ (protein kinase C zeta)
- PTK2 (protein tyrosine kinase 2)
- PTK6 (protein tyrosine kinase 6)
- PTPN11 (protein tyrosine phosphatase non-receptor type 11)
- PTS (6-pyruvoyltetrahydropterin synthase)
- PXN (paxillin)
- RB1 (RB transcriptional corepressor 1)
- RELA (RELA proto-oncogene, NF-kB subunit)
- RPS6 (ribosomal protein S6)
- RPS6KA4 (ribosomal protein S6 kinase A4)
- RPS6KA5 (ribosomal protein S6 kinase A5)
- RPS6KB1 (ribosomal protein S6 kinase B1)
- S100A9 (S100 calcium binding protein A9)
- SERPINA1 (serpin family A member 1)
- SHC1 (SHC adaptor protein 1)
- SRC (SRC proto-oncogene, non-receptor tyrosine kinase)
- STAT3 (signal transducer and activator of transcription 3)
- TGM1 (transglutaminase 1)
- TP53 (tumor protein p53)
- TRPV1 (transient receptor potential cation channel subfamily V member 1)
- TSC1 (TSC complex subunit 1)
- YAP1 (Yes1 associated transcriptional regulator)
